Panel: Mendeliome (part 2 of 24)
Species: Homo sapiens
Database: PanelApp Australia gene panels (green: diagnostic grade; amber: borderline; red: low evidence)
Description: This panel was developed and is maintained by VCGS, and contains genes currently associated with Mendelian gene disorders. This excludes genes listed in the Incidentalome. It is a consensus panel used by RMH.

Genes on the panel, continued:
- GJB4: green, (monoallelic; Erythrokeratodermia variabilis et progressiva 2, MIM# 617524) PMID:11017804 PMID:12648223
- TACC3: amber, (biallelic; Female infertility due to oocyte meiotic arrest, MONDO:0044626) PMID:36395215
- FBXL3: green, (biallelic; Intellectual developmental disorder with short stature, facial anomalies, and speech defects; OMIM #606220) PMID:30481285
- PRKRA: green, (biallelic; Dystonia 16, MIM# 612067; MONDO:0012789) PMID:18243799 PMID:25142429
- CFAP263: amber, (biallelic; Infertility disorder, MONDO:0005047, CCDC113-related) PMID:41645397 PMID:41645397
- IFT81: green, (biallelic; Short-rib thoracic dysplasia 19 with or without polydactyly, MIM# 617895) PMID:27666822 PMID:26275418
- TECR: red, (biallelic; Mental retardation, autosomal recessive, MIM#614020) PMID:21212097
- RFXANK: green, (biallelic; MHC class II deficiency, complementation group B MIM# 209920; Bare Lymphocyte Syndrome, type II, complementation group B) PMID:12618906
- LDB1: green, (monoallelic; Congenital hydrocephalus MONDO:0016349) PMID:39680505
- STXBP2: green, (biallelic; Haemophagocytic lymphohistiocytosis, familial, 5, with or without microvillus inclusion disease 613101) PMID:19804848
- NNT: green, (biallelic; Glucocorticoid deficiency 4, with or without mineralocorticoid deficiency - MIM#614736) PMID:22634753 PMID:23474776
- BMP3: amber, (monoallelic; coloboma, MONDO:0001476; microphthalmia, MONDO:0021129) PMID:35089417
- BCAS3: green, (biallelic; Hengel-Maroofian-Schols syndrome, MIM# 619641) PMID:34022130
- PPCDC: red, (biallelic; dilated cardiomyopathy MONDO:0005021) PMID:36564894
- MCF2 (MCF.2 cell line derived transforming sequence): red, (x-linked; Perisylvian polymicrogyria) PMID:31846234
- SLF2: green, (biallelic; Atelis syndrome 1, MIM# 620184) PMID:36333305
- ANGPT2: green, (both monoallelic and biallelic (but biallelic mutations cause a more severe disease form); Lymphatic malformation-10, MIM#619369; Primary lymphoedema) PMID:32908006 PMID:34876502
- PDHX: green, (biallelic; Lactic acidaemia due to PDX1 deficiency MIM#245349) PMID:20002125 PMID:34873726
- TAS2R16: red, (monoallelic; [Beta-glycopyranoside tasting], (3) {Alcohol dependence, susceptibility to} 617956)
- IKBKG: green, (x-linked; IKBKG-related immunodeficiency with or without ectodermal dysplasia MONDO:0100162; Ectodermal dysplasia and immunodeficiency 1, MIM# 300291) PMID:31874111 PMID:35289316
- ACTL7A: green, (biallelic; Spermatogenic failure 86, #MIM 620499) PMID:32923619 PMID:34727571
- MIR145: red, (monoallelic; multisystemic smooth muscle dysfunction syndrome (MONDO:0013452), MIR145-related) PMID:36649075
- CYLD: green, (monoallelic; Brooke-Spiegler syndrome, 605041; Cylindromatosis, familial, 132700) PMID:10835629 PMID:16307661
- MAEL: amber, (biallelic; Spermatogenic failure, MONDO:0004983, MAEL-related) PMID:40442410 PMID:39122675
- PPIL1: green, (biallelic; Pontocerebellar hypoplasia, type 14, MIM# 619301; microcephaly) PMID:33220177
- TTL: amber, (biallelic; complex neurodevelopmental disorderMONDO:0100038)
- TOP2B: green, (monoallelic; Autosomal dominant deafness; B-cell immunodeficiency, distal limb anomalies, and urogenital malformations, MIM# 609296) PMID:28343847 PMID:31198993
- TP73: green, (biallelic; Ciliary dyskinesia, primary, 47, and lissencephaly, MIM#619466; Cortical malformation) PMID:31130284 PMID:34077761
- RNF6: red, (unknown)
- FDPS: green, (monoallelic; porokeratosis 9, multiple types MONDO:0014713) PMID:26202976 PMID:30561051
- MRPS23 (mitochondrial ribosomal protein S23): green, (biallelic; Hepatic disease; Combined respiratory chain complex deficiencies) PMID:26741492 PMID:17873122
- OXCT1: green, (biallelic; Succinyl CoA:3-oxoacid CoA transferase deficiency MIM#245050) PMID:25778941 PMID:10964512
- RSPRY1: green, (biallelic; Spondyloepimetaphyseal dysplasia, Faden-Alkuraya type, MIM# 616723) PMID:26365341 PMID:30063090
- PALS1: green, (monoallelic; Global developmental delay; Intellectual disability) PMID:33073849
- ATP6V1B1: green, (both monoallelic and biallelic; Distal renal tubular acidosis 2 with progressive sensorineural hearing loss, MIM# 267300) PMID:9916796 PMID:12414817
- NDUFC2: amber, (biallelic; Mitochondrial complex I deficiency, nuclear type 36, MIM# 619170) PMID:32969598
- EXPH5 (exophilin 5): green, (biallelic; Epidermolysis bullosa, nonspecific, autosomal recessive, MIM# 615028) PMID:23176819 PMID:32176379
- CRYBA2: green, (monoallelic; cataract MONDO:0005129) PMID:23508780 PMID:37438446
- COA3: red, (biallelic; Mitochondrial complex IV deficiency, nuclear type 14, MIM# 619058) PMID:25604084
- PNP: green, (biallelic; Immunodeficiency due to purine nucleoside phosphorylase deficiency, MIM# 613179) PMID:3029074 PMID:1384322
- RBM15: red, (monoallelic; Congenital mirror movements, RBM15-related, MONDO:0016558) PMID:41058181
- OPN1LW: green, (x-linked; Blue cone monochromacy - MIM#303700; Colourblindness, protan - MIM#303900) PMID:25168334 PMID:32860923
- LRIF1: amber, (biallelic; Facioscapulohumeral muscular dystrophy) PMID:32467133
- TRIM32: green, (biallelic; Bardet-Biedl syndrome 11, MIM# 615988; Muscular dystrophy, limb-girdle, autosomal recessive 8 MIM#254110) PMID:16606853 PMID:31309175
- UPB1 (beta-ureidopropionase 1): green, (biallelic; Beta-ureidopropionase deficiency, MIM# 613161) PMID:27604308 PMID:24526388
- SPATA7: green, (biallelic; Leber congenital amaurosis 3, MIM#604232; Autosomal recessive juvenile retinitis pigmentosa, MIM#604232) PMID:31908400 PMID:32799588
- PIGF: red, (biallelic; Onychodystrophy, osteodystrophy, impaired intellectual development, and seizures syndrome, MIM# 619356) PMID:33386993
- KCNV2: green, (biallelic; Retinal cone dystrophy 3B, MIM# 610356) PMID:16909397 PMID:18235024
- ABCB4: green, (both monoallelic and biallelic (but biallelic mutations cause a more severe disease form); Progressive familial intrahepatic cholestasis type 3, MONDO:0011214; Cholestasis, intrahepatic, of pregnancy, 3 MIM#614972) PMID:8666348 PMID:17726488
- BIN1: green, (both monoallelic and biallelic (but biallelic mutations cause a more severe disease form); Centronuclear myopathy 2, MIM# 255200) PMID:17676042 PMID:25260562
- PTCHD1: green, (x-linked; intellectual disability MIM#300830) PMID:33856728 PMID:25131214
- APBB1: amber, (monoallelic; Infertility disorder, MONDO:0005047, APBB1-related) PMID:40151319
- DNMT1: green, (monoallelic; Hereditary sensory neuropathy-deafness-dementia syndrome, MONDO:0013584)
- SLC39A14: green, (biallelic; Hypermanganesemia with dystonia 2, MIM# 617013) PMID:27231142 PMID:29685658
- TPK1 (thiamin pyrophosphokinase 1): green, (biallelic; Thiamine metabolism dysfunction syndrome 5 (episodic encephalopathy type), MIM# 614458) PMID:22152682 PMID:33626592
- PEX5: green, (biallelic; Peroxisome biogenesis disorder 2A (Zellweger), MIM# 214110; Peroxisome biogenesis disorder 2B, MIM# 202370) PMID:7719337 PMID:26220973
- OLA1: green, (biallelic; Neurodevelopmental disorder, MONDO:0700092, OLA1-related) PMID:41887223
- AGBL5: green, (biallelic; Retinitis pigmentosa 75, MIM#	617023) PMID:26720455 PMID:26355662
- CLEC3B: green, (monoallelic; Macular dystrophy, retinal, 4, OMIM #619977)
- RIT1: green, (monoallelic; Noonan syndrome 8, MIM# 615355) PMID:23791108 PMID:25124994
- ADCY3: green, (biallelic; {Obesity, susceptibility to, BMIQ19} MIM#617885) PMID:11055432 PMID:29311636
- FBXW11 (F-box and WD repeat domain containing 11): green, (monoallelic; Neurodevelopmental, eye, jaw, and digital syndrome (NDEJD), MIM#618914; Intellectual disability)
- FASTKD2: green, (biallelic; Combined oxidative phosphorylation deficiency 44, MIM# 618855; FASTKD2-related infantile mitochondrial encephalomyopathy MONDO:0015632) PMID:18771761 PMID:28499982
- PDS5A: amber, (monoallelic; Complex neurodevelopmental disorder, MONDO:0100038) PMID:30158690
- B9D2: green, (biallelic; Joubert syndrome 34, MIM#614175; Meckel syndrome 10, MIM#614175) PMID:26092869 PMID:21763481
- APOO: amber, (x-linked; Mitochondrial disease, MONDO:0044970, APOO-related; Developmental delay) PMID:32439808 PMID:37649161
- AURKC: green, (biallelic; Spermatogenic failure 5 MIM #243060) PMID:21733974 PMID:19147683
- SLC37A3: green, (biallelic; retinitis pigmentosa, MONDO:0019200) PMID:28041643 PMID:35486108
- LMAN2L: green, (both monoallelic and biallelic; Intellectual developmental disorder, autosomal dominant 69 MIM#617863; Intellectual developmental disorder, autosomal recessive 52 MIM#616887) PMID:31020005 PMID:26566883
- TRMT1L: red, (biallelic; Neurodevelopmental disorder, MONDO:0700092, TRMT1L-related) PMID:39786990
- ADGRG2: green, (other; congenital bilateral absence of vas deferens MONDO:0018801) PMID:15367682 PMID:27476656
- NIPAL4: green, (biallelic; Ichthyosis, congenital, autosomal recessive 6 - MIM#612281) PMID:30578701
- PRDM5: green, (biallelic; Brittle cornea syndrome 2, MIM# 614170) PMID:21664999 PMID:22122778
- SLC26A1: red, (both monoallelic and biallelic; Nephrolithiasis, calcium oxalate, MIM#167030) PMID:27210743 PMID:20160351
- HMGA2: green, (monoallelic; Silver-Russel syndrome, MIM#618908) PMID:29655892 PMID:25809938
- VPS33A: green, (biallelic; Mucopolysaccharidosis-plus syndrome (MIM#617303)) PMID:28013294 PMID:27547915
- ASPH: green, (both monoallelic and biallelic; Traboulsi syndrome , MIM#601552; Exertional heat illness) PMID:24768550 PMID:30194805
- TMTC4: red, (biallelic; hearing loss, autosomal recessive MONDO:0019588) PMID:37943620
- CC2D2A: green, (biallelic; Joubert syndrome 9, MIM# 612285; Meckel syndrome 6, MIM# 612284) PMID:18387594 PMID:18950740
- WASHC3: red, (both monoallelic and biallelic; neurodevelopmental disorder MONDO:0700092, WASHC3 related) PMID:40129681
- BCAP31: green, (x-linked; Deafness, dystonia, and cerebral hypomyelination, MIM# 300475) PMID:24011989 PMID:31330203
- NPR1 (natriuretic peptide receptor 1): green, (biallelic; Genetic hypertension MONDO:0015512)
- TRHR: green, (biallelic; Hypothyroidism, congenital, nongoitrous, 7, MIM# 618573) PMID:9141550 PMID:19213692
- SARS1: green, (both monoallelic and biallelic; neurodevelopmental disorder MONDO#070009, SARS1-related; Genetic peripheral neuropathy MONDO#0020127, SARS1-related) PMID:28236339 PMID:34570399
- ROCK2 (Rho associated coiled-coil containing protein kinase 2): amber, (monoallelic; congenital heart disease MONDO:0005453)
- LOX: green, (monoallelic; Aortic aneurysm, familial thoracic 10, MIM# 617168) PMID:30071989 PMID:26838787
- PTCD1: red, (biallelic; Cardiomyopathy MONDO:0004994, PTCD1-related) PMID:25058219
- DES: green, (both monoallelic and biallelic; Cardiomyopathy, dilated, 1I, MIM# 604765; Myofibrillar myopathy 1, MONDO:0011076)
- FTH1: green, (monoallelic; Hemochromatosis, type 5, MIM# 615517; Neurodegeneration with brain iron accumulation 9, MIM# 620669) PMID:11389486 PMID:37660254
- GYS1: green, (biallelic; Glycogen storage disease 0, muscle, MIM# 611556) PMID:17928598 PMID:19699667
- KCND3: green, (monoallelic; Spinocerebellar ataxia 19, MIM# 607346) PMID:23280837 PMID:23280838
- DVL2: amber, (monoallelic; Robinow syndrome MONDO:0019978) PMID:35047859 PMID:33599851
- TMBIM4 (transmembrane BAX inhibitor motif containing 4): red, (monoallelic; Visceral heterotaxy MONDO:0018677, TMBIM4-related) PMID:40744297 PMID:21282601
- MPEG1: green, (monoallelic; Immunodeficiency 77, MIM#	619223) PMID:33224153 PMID:33692780
- RAB27A: green, (biallelic; Griscelli syndrome, type 2, MIM# 607624) PMID:10835631 PMID:10704277
- CLXN: green, (biallelic; Ciliary dyskinesia, primary, 53, MIM# 620642)
- ROBO2: green, (monoallelic; Vesicoureteral reflux 2 - MIM#610878; CAKUT) PMID:18235093 PMID:19350278
- SLC6A17 (solute carrier family 6 member 17): green, (biallelic; Intellectual developmental disorder, autosomal recessive 48, MIM# 616269) PMID:25704603 PMID:23672601
- ARHGAP31: green, (monoallelic; Adams-Oliver syndrome 1, MIM#100300) PMID:29924900
- KLHL40: green, (biallelic; Nemaline myopathy 8, autosomal recessive, MIM# 615348) PMID:23746549 PMID:24960163
- IMPDH1: green, (monoallelic; IMPDH1-related retinopathy MONDO:1040051; Leber congenital amaurosis 11 (MIM# 613837)) PMID:16384941
- BRF1: green, (biallelic; Cerebellofaciodental syndrome, MIM# 616202) PMID:25561519 PMID:25561519
- ACAN: green, (both monoallelic and biallelic; Short stature and advanced bone age, with or without early-onset osteoarthritis and/or osteochondritis dissecans, OMIM#	165800; Spondyloepimetaphyseal dysplasia) PMID:24762113 PMID:27870580
- ELOC: red, (unknown; von Hippel-Lindau disease, MONDO:0008667; renal cell carcinoma, MONDO:0005086) PMID:35323939
- GPATCH11: green, (biallelic; Neurodevelopmental disorder, MONDO:0700092, GPATCH11-related; Leber congenital amaurosis and developmental delay) PMID:39572588
- ASIC5: red, (biallelic; Unexplained recurrent pregnancy loss)
- AQP4: amber, (biallelic; Megalencephalic leukoencephalopathy with subcortical cysts 4, remitting MIM#620448) PMID:37143309
- TCTN3: green, (biallelic; Joubert syndrome 18, MIM# 614815; MONDO:0013896) PMID:22883145 PMID:32139166
- HAX1: green, (biallelic; Neutropaenia, severe congenital 3, autosomal recessive, MIM# 610738; Kostmann syndrome MONDO:0012548) PMID:17187068 PMID:18611981
- HKDC1: red, (biallelic; Retinitis pigmentosa 92, MIM# 619614) PMID:30085091
- HPS4: green, (biallelic; Hermansky-Pudlak syndrome 4, MIM# 614073; MONDO:0013556) PMID:11836498 PMID:12664304
- NR2F2: green, (monoallelic; Syndromic disease, MONDO:0002254, NR2F2-related) PMID:37500725 PMID:24702954
- TUBB6: red, (monoallelic; facial palsy, congenital, with ptosis and velopharyngeal dysfunction MONDO:0060589) PMID:29016863
- ODAD2: green, (biallelic; Ciliary dyskinesia, primary, 23, MIM# 615451) PMID:31765523 PMID:23849778
- HSPB8 (heat shock protein family B (small) member 8): green, (monoallelic; Myopathy, myofibrillar, 13, with rimmed vacuoles, MIM# 621078; Distal myopathy) PMID:32165108 PMID:31403083
- HCN2: green, (both monoallelic and biallelic; Febrile seizures, familial, 2, MIM# 602477; Genetic epilepsy with febrile seizures plus) PMID:22131395 PMID:30986657
- FMR1: green, (x-linked; Fragile X syndrome MONDO:0010383) PMID:8156595 PMID:28176767
- IL1RAPL1: green, (x-linked; Intellectual developmental disorder, X-linked 21 MIM#300143) PMID:34452636 PMID:27470653
- SCP2: amber, (both monoallelic and biallelic; Leukoencephalopathy with dystonia and motor neuropathy, MIM#613724; Craniofacial microsomia, MONDO:0015397, SCP2-related) PMID:16685654 PMID:26497993
- PCDH15: green, (biallelic; Usher syndrome, type 1F, MIM# 602083; Deafness, autosomal recessive 23, MIM# 609533) PMID:11398101 PMID:11487575
- RRAS: amber, (monoallelic; Noonan syndrome, MONDO:0018997) PMID:24705357 PMID:32815881
- PEX3: green, (biallelic; Peroxisome biogenesis disorder 10A (Zellweger), MIM# 614882; Peroxisome biogenesis disorder 10B , MIM# 617370) PMID:10942428 PMID:10958759
- IL12RB2: red, (biallelic; Immunodeficiency disease MONDO:0021094, IL12RB1-related) PMID:30578351
- HEPACAM: green, (both monoallelic and biallelic (but biallelic mutations cause a more severe disease form); Megalencephalic leukoencephalopathy with subcortical cysts 2A, MIM# 613925; Megalencephalic leukoencephalopathy with subcortical cysts 2B, remitting, with or wi) PMID:21419380 PMID:21419380
- PIGG: green, (biallelic; Neurodevelopmental disorder with or without hypotonia, seizures, and cerebellar atrophy	MIM#616917) PMID:26996948
- TPTE2P5: red, (unknown)
- QRSL1: green, (biallelic; Combined oxidative phosphorylation deficiency 40 MIM#618835) PMID:26741492 PMID:29440775
- ACO2: green, (both monoallelic and biallelic (but biallelic mutations cause a more severe disease form); Infantile cerebellar-retinal degeneration, MIM#614559; Optic atrophy 9, MIM# 616289) PMID:22405087 PMID:25351951
- ARL2: red, (monoallelic; Microcornea, rod-cone dystrophy, cataract, and posterior staphyloma-1 (MRCS1), MIM#619082) PMID:30945270
- DNASE1: red, (monoallelic; {Systemic lupus erythematosus, susceptibility to} - MIM#152700)
- RING1: red, (monoallelic; microcephaly; intellectual disability) PMID:29386386
- MYL1: green, (biallelic; Myopathy, congenital, with fast-twitch (type II) fiber atrophy MIM#618414) PMID:30215711 PMID:40488356
- OBSCN: green, (biallelic; Rhabdomyolysis MONDO:0005290, OBSCN-related) PMID:30681346 PMID:26573135
- KLK11: green, (monoallelic; Ichthyosis with erythrokeratoderma, MIM# 620507) PMID:36689511 PMID:37212630
- STK36: red, (biallelic; Ciliary dyskinesia, primary, 46, MIM# 619436) PMID:28543983
- MRPS2: green, (biallelic; Combined oxidative phosphorylation deficiency 36, MIM# 617950) PMID:29576219 PMID:34991560
- HYKK (hydroxylysine kinase): red, (biallelic; inborn disorder of lysine and hydroxylysine metabolism MONDO:0017351) PMID:23242558
- SCN1A: green, (both monoallelic and biallelic; Epileptic encephalopathy, early infantile, 6 (Dravet syndrome), MIM# 607208; Developmental and epileptic encephalopathy 6B, non-Dravet, MIM# 619317) PMID:30368457 PMID:12754708
- KCNC3: green, (monoallelic; Spinocerebellar ataxia 13, MIM# 605259) PMID:16501573 PMID:25497598
- SPTBN2: green, (both monoallelic and biallelic; Spinocerebellar ataxia, autosomal recessive 14, MIM# 615386; Spinocerebellar ataxia 5, MIM# 600224) PMID:23236289 PMID:23838597
- CPT1A: green, (biallelic; CPT deficiency, hepatic, type IA, MIM# 255120) PMID:12189492 PMID:25778941
- MRPS34: green, (biallelic; Combined oxidative phosphorylation deficiency 32, 61766) PMID:28777931
- SURF1: green, (biallelic; Charcot-Marie-Tooth disease, type 4K MIM#616684; Mitochondrial complex IV deficiency, nuclear type 1 MIM#220110) PMID:9843204 PMID:9837813
- SATB1: green, (monoallelic; Kohlschutter-Tonz syndrome-like, MIM# 619229; Developmental delay with dysmorphic facies and dental anomalies, MIM# 619228) PMID:33057194 PMID:33513338
- GAP43: red, (monoallelic; neurodevelopmental disorder, MONDO:0700092) PMID:39738362
- SLC32A1: green, (monoallelic; Generalized epilepsy with febrile seizures plus, type 12, MIM# 620755; Developmental and epileptic encephalopathy 114, MIM# 620774) PMID:34038384 PMID:36073542
- CD36: green, (biallelic; Platelet glycoprotein IV deficiency MIM#608404; {Malaria, cerebral, reduced risk of} MIM#611162) PMID:7686693 PMID:11950861
- MT-TS2: green, (mitochondrial; Mitochondrial disease (MONDO:0044970), MT-TS2-related) PMID:9792552 PMID:10090882
- STAG2: green, (x-linked; Mullegama-Klein-Martinez syndrome, MIM#301022) PMID:30765867 PMID:28296084
- MYT1: green, (monoallelic; Craniofacial microsomia; OAV spectrum) PMID:28612832 PMID:32871052
- RBFOX3: amber, (monoallelic; Neurodevelopmental disorder (MONDO:0700092), RBFOX3-related) PMID:35951651 PMID:36117209
- ABCA2 (ATP binding cassette subfamily A member 2): green, (biallelic; Intellectual developmental disorder with poor growth and with or without seizures or ataxia, 618808) PMID:30237576 PMID:29302074
- TECTB: red, (monoallelic; Hearing loss disorder, MONDO:0005365, TECTB-related) PMID:40832383
- SALL1: green, (monoallelic; Townes-Brocks syndrome 1, MIM#107480; MONDO:0054581)
- TRPA1: amber, (monoallelic; Episodic pain syndrome, familial, 1, MIM# 615040) PMID:20547126 PMID:16564016
- NDNF: amber, (both monoallelic and biallelic; Hypogonadotropic hypogonadism 25 with anosmia MIM#618841) PMID:31883645 PMID:40788466
- PKP2: green, (biallelic; Arrhythmogenic right ventricular dysplasia 9 (MIM#609040); Dilated cardiomyopathy, MONDO:0005021, PKP2-related) PMID:15489853 PMID:16567567
- NKX2-2: green, (biallelic; Syndromic neonatal diabetes, with severe developmental delay, hypotonia, cortical blindness, hearing impairment) PMID:24411943 PMID:9584121
- KCNJ13: green, (both monoallelic and biallelic; Leber congenital amaurosis 16 MIM#614186; Snowflake vitreoretinal degeneration, MIM# 193230) PMID:27203561 PMID:25475713
- MMP21: green, (biallelic; Heterotaxy, visceral, 7, autosomal,MIM# 616749) PMID:26429889 PMID:26437028
- SUPT16H: green, (monoallelic; Neurodevelopmental disorder with dysmorphic facies and thin corpus callosum, MIM# 619480; Intellectual disability) PMID:31924697
- HOXB1: green, (biallelic; Facial paresis, hereditary congenital, 3, MIM# 614744; MONDO:0013880) PMID:22770981 PMID:26007620
- ERMARD: red, (monoallelic; Periventricular nodular heterotopia 6, MIM#615544) PMID:24056535 PMID:27087860
- SLC44A1: green, (biallelic; Neurodegeneration, childhood-onset, with ataxia, tremor, optic atrophy, and cognitive decline, MIM# 618868) PMID:31855247
- ZIC1: green, (monoallelic; Structural brain anomalies with impaired intellectual development and craniosynostosis, OMIM#618736)
- M1AP: green, (biallelic; Spermatogenic failure 48, MIM# 619108; non-obstructive azoospermia (NOA))
- RNU6-1: green, (monoallelic; retinitis pigmentosa MONDO:0019200, RNU6-1-related) PMID:39830270
- PCLO: green, (biallelic; Pontocerebellar hypoplasia, type 3, MIM#608027) PMID:25832664 PMID:40661989
- LRRK1: green, (biallelic; Osteosclerotic metaphyseal dysplasia (OSMD) (OMIM: 615198)) PMID:27829680 PMID:27055475
- PHYKPL: red, (biallelic; [?Phosphohydroxylysinuria] 615011) PMID:23242558
- HYLS1: green, (biallelic; Hydrolethalus syndrome (MIM#236680)) PMID:15843405 PMID:18648327
- ALG14: green, (biallelic; Myasthenic syndrome, congenital, 15, without tubular aggregates 616227; Intellectual developmental disorder with epilepsy, behavioral abnormalities, and coarse )
- TIRAP: red, (unknown)
- ATP6V1B2: green, (monoallelic; Zimmermann-Laband syndrome 2, MIM# 616455; Deafness, congenital, with onychodystrophy, autosomal dominant, MIM# 124480) PMID:25915598 PMID:24913193
- GRK1: green, (biallelic; Oguchi disease-2, 613411) PMID:17070587 PMID:33252155
- DNAH6: green, (biallelic; Spermatogenic failure, MONDO:0004983, DNAH6-related) PMID:26918822 PMID:37594300
- CAMK2B: green, (monoallelic; Mental retardation, autosomal dominant 54, MIM# 617799) PMID:29100089 PMID:29560374
- IGF1R: green, (both monoallelic and biallelic; Insulin-like growth factor I, resistance to, MIM# 270450) PMID:31586944
- RIC1 (RIC1 partner of RAB6A GEF complex): green, (both monoallelic and biallelic; Cleft lip/palate MONDO:0016044, RIC1-related; Cleft lip) PMID:31932796 PMID:36493769
- FOXJ1 (forkhead box J1): green, (monoallelic; Ciliary dyskinesia, primary, 43, MIM#618699; hydrocephalus) PMID:31630787
- GUCY2C: green, (both monoallelic and biallelic; Diarrhoea 6, MIM# 614616; Meconium ileus, MIM# 614665) PMID:22521417 PMID:22436048
- NDUFS3: green, (biallelic; Mitochondrial complex I deficiency, nuclear type 8 - MIM#618230) PMID:22499348 PMID:30140060
- HMGCS1: green, (biallelic; Congenital myopathy 28 with rigid spine, MIM# 621433) PMID:39531736
- CFAP410: green, (biallelic; Spondylometaphyseal dysplasia, axial, MIM# 602271; Retinal dystrophy with macular staphyloma, MIM# 617547) PMID:26974433 PMID:27548899
- NOS1: green, (monoallelic; Hypogonadotropic hypogonadism, MONDO:0018555) PMID:36197968
- GPHN: green, (both monoallelic and biallelic; sulfite oxidase deficiency due to molybdenum cofactor deficiency type C MONDO:0014212; complex neurodevelopmental disorder MONDO:0100038) PMID:11095995 PMID:22040219
- DLG4: green, (monoallelic; Intellectual developmental disorder 62, MIM# 618793) PMID:33597769 PMID:27479843
- DAGLA: green, (monoallelic; Neuroocular syndrome 2, paroxysmal type, MIM#	168885) PMID:35737950
- ATRX: green, (x-linked; ATR-X-related syndrome MONDO:0016980)
- NAE1: green, (biallelic; Neurodevelopmental disorder with dysmorphic facies and ischiopubic hypoplasia, MIM# 620210) PMID:36608681
- ARL13B: green, (biallelic; Joubert syndrome 8, MIM# 612291) PMID:18674751 PMID:25138100
- THOC1: amber, (monoallelic; Hearing loss disorder, MONDO:0005365, THOC1-related) PMID:32776944
- CD151: green, (biallelic; Nephropathy with pretibial epidermolysis bullosa and deafness, MIM#609057) PMID:15265795 PMID:29138120
- IMPDH2 (inosine monophosphate dehydrogenase 2): green, (monoallelic; Neurodevelopmental disorder (MONDO:0700092), IMPDH2-related)
- NKX2-5: green, (monoallelic; Atrial septal defect 7, with or without AV conduction defects, MIM#	108900; Ventricular septal defect 3 (MIM#614432)) PMID:30354339 PMID:28690296
- TBCK: green, (biallelic; Hypotonia, infantile, with psychomotor retardation and characteristic facies 3, MIM# 616900) PMID:27040692 PMID:30103036
- PTPRC: green, (biallelic; Immunodeficiency 105, severe combined MIM#619924; Severe combined immunodeficiency, T cell-negative, B-cell/natural killer-cell positive MIM# 608971) PMID:11145714 PMID:12073144
- UGT1A1: green, (biallelic; Bilirubin UDP-glucuronosyltransferase 1 deficiency (Disorders of bile acid metabolism and transport); Crigler-Najjar syndrome, type I 218800)
- BCL2: red, (unknown)
- ATAD1: green, (biallelic; Hyperekplexia 4, MIM#618011) PMID:28180185 PMID:29390050
- FCSK: green, (biallelic; Congenital disorder of glycosylation with defective fucosylation 2, MIM# 618324) PMID:30503518 PMID:35718084
- MDH2: green, (biallelic; Developmental and epileptic encephalopathy 51 MIM#617339) PMID:34766628 PMID:27989324
- HOXC13: green, (biallelic; Ectodermal dysplasia 9, hair/nail type MIM#614931) PMID:23063621 PMID:23315978
- RPL5: green, (monoallelic; Diamond-Blackfan anemia 6, MIM# 612561; MONDO:0012937) PMID:19061985
- CTSA: green, (both monoallelic and biallelic; Galactosialidosis, MIM# 256540; Brain small vessel disease 6 with leukoencephalopathy, MIM# 621394) PMID:31177426
- GSPT2: green, (x-linked; Neurodevelopmental disorder, MONDO:0700092, GSPT2-related) PMID:28414775 PMID:41420488
- CD99L2: green, (x-linked; Neurodevelopmental disorder, MONDO:0700092; CD99L2-related) PMID:41690933
- CTR9: green, (monoallelic; Neurodevelopmental disorder (MONDO:0700092), CTR9 related; Familial Wilms tumour, MONDO:0006058, CTR9-related) PMID:25099282
- PLA2G5: green, (biallelic; [Fleck retina, familial benign], MIM# 228980) PMID:22137173
- KIF27: red, (unknown)
- PRICKLE1: red, (both monoallelic and biallelic; Epilepsy, progressive myoclonic 1B, MIM# 612437) PMID:34597683 PMID:30564977
- MCIDAS: green, (biallelic; Ciliary dyskinesia, primary, 42 (MIM#618695)) PMID:25048963
- ANO6: green, (biallelic; Scott syndrome, MIM# 262890; MONDO:0009885) PMID:21107324 PMID:11895776
- CORO1A: green, (biallelic; Immunodeficiency 8, MIM# 615401) PMID:25073507 PMID:2352248
- GIMAP6: green, (biallelic; Autoinflammatory syndrome MONDO:0019751, GIMAP6-related) PMID:33328581
- DPAGT1: green, (biallelic; Congenital disorder of glycosylation, type Ij, MIM# 608093; DPAGT1-CDG MONDO:0011964) PMID:12872255 PMID:22492991
- FIP1L1: red, (unknown)
- FSIP2: green, (biallelic; Spermatogenic failure 34, MIM#618153) PMID:30137358 PMID:40968718
- BORCS8: green, (biallelic; Neurodegeneration, infantile-onset, with optic atrophy and brain abnormalities, MIM# 620987) PMID:38128568
- PLXNA3: green, (x-linked; Hypogonadotropic hypogonadism) PMID:33495532
- DNAJC3: green, (biallelic; Ataxia, combined cerebellar and peripheral, with hearing loss and diabetes mellitus - MIM#616192) PMID:33486469 PMID:34630333
- WDR83: red, (monoallelic; Neurodevelopmental disorder, MONDO:0700092, WDR83-related) PMID:41381792
- MDN1: red, (biallelic; Genetic epilepsy, MONDO:0100575, MDN1-related) PMID:40217384
- ADARB1: green, (biallelic; Neurodevelopmental disorder with hypotonia, microcephaly, and seizures, 618862; Intellectual disability) PMID:32220291 PMID:32719099
- DNM2: green, (both monoallelic and biallelic; Charcot-Marie-Tooth disease, axonal type 2M, MIM# 606482; Charcot-Marie-Tooth disease, dominant intermediate B, MIM# 606482) PMID:15731758 PMID:17636067
- OTX2: green, (monoallelic; Microphthalmia, syndromic 5, MIM# 610125; Pituitary hormone deficiency, combined, 6, MIM# 613986)
- OCRL: green, (x-linked; Oculocerebrorenal syndrome MONDO:0010645; Dent disease 2, MIM# 300555) PMID:15627218 PMID:9199559
- MYOT: green, (monoallelic; Myopathy, myofibrillar, 3, MIM# 609200; Myopathy, spheroid body, MIM# 182920) PMID:10958653 PMID:15111675
- MAST1: green, (monoallelic; Mega-corpus-callosum syndrome with cerebellar hypoplasia and cortical malformations; OMIM #618273) PMID:31721002 PMID:30449657
- DUSP1: red, (both monoallelic and biallelic; Hereditary palmoplantar keratoderma, MONDO:0019272, DUSP1-related) PMID:40359362
- MESP2 (mesoderm posterior bHLH transcription factor 2): green, (biallelic; Spondylocostal dysostosis 2, autosomal recessive (MIM#608681)) PMID:18485326
- WDR91: green, (biallelic; Complex neurodevelopmental disorder MONDO:0100038) PMID:32732226 PMID:38041506
- SLC2A2 (solute carrier family 2 member 2): green, (biallelic; Fanconi-Bickel syndrome, MIM# 227810) PMID:30950137 PMID:22145468
- BCORL1: green, (x-linked; Shukla-Vernon syndrome, MIM#301029; Spermatogenic failure, MONDO:0004983, BCORL1-related) PMID:24123876 PMID:30941876
- POMT1: green, (biallelic; Myopathy caused by variation in POMT1 MONDO:0700070)
- HEATR5B: amber, (biallelic; Pontocerebellar hypoplasia MONDO:0020135, HEATR5B-related)
- GLDC: green, (biallelic; Glycine encephalopathy (MIM#605899)) PMID:27362913
- MGP (matrix Gla protein): green, (both monoallelic and biallelic; Keutel syndrome, MIM #245150; Skeletal dysplasia MONDO:0018230, MGP-related) PMID:9916809 PMID:15810001
- PEX19: green, (biallelic; Peroxisome biogenesis disorder 12A (Zellweger) - MIM#614886) PMID:10051604 PMID:20683989
- NFATC1: amber, (biallelic; Inborn error of immunity, MONDO:0003778, NFATC1-related; Combined Immune deficiency) PMID:37249233
- ROGDI: green, (biallelic; Kohlschutter-Tonz syndrome, MIM# 226750) PMID:22424600 PMID:23086778
- DYNC2I2: green, (biallelic; Short-rib thoracic dysplasia 11 with or without polydactyly, MIM# 615633; Retinitis pigmentosa) PMID:24183449 PMID:24183451
- CDK6: amber, (biallelic; Microcephaly 12, primary, autosomal recessive, MIM#616080) PMID:23918663 PMID:40801391
- REEP2: green, (both monoallelic and biallelic; Spastic paraplegia 72, dominant and recessive, MIM# 615625; MONDO:0014282) PMID:33526816 PMID:28491902
- PRKACA: green, (monoallelic; Cardioacrofacial dysplasia 1, MIM# 619142; Postaxial hand polydactyly) PMID:33058759 PMID:31130284
- DCXR: amber, (biallelic; Pentosuria MIM#260800; Disorders of pentose metabolism) PMID:22042873
- CDC6: red, (biallelic; Meier-Gorlin syndrome 5 (MIM#613805)) PMID:21358632
- GNB1 (G protein subunit beta 1): green, (monoallelic; Mental retardation, autosomal dominant 42, MIM# 616973) PMID:27108799 PMID:30194818
- DBH: green, (biallelic; Dopamine beta-hydroxylase deficiency, MIM#223360) PMID:11857564
- C14orf39: green, (biallelic; Spermatogenic failure 52, MIM# 619202; Premature ovarian failure 18 619203) PMID:27796301
- UQCRB: green, (biallelic; Mitochondrial complex III deficiency, nuclear type 3, MIM# 615158) PMID:23281071 PMID:28275242
